# complex cortical dysplasia with other brain malformations 14A

Organism: Xenopus tropicalis
Source: Alliance of Genome Resources disease annotations
Evidence codes: IEA electronic annotation

A complex cortical dysplasia with other brain malformations that is characterized by a global developmental delay with impaired intellectual development, motor delay, poor speech development, and early-onset seizures, often focal or atypical absence and that has material basis in homozygous mutation in the ADGRG1 gene on chromosome 16q21.

Associated genes (1):
- adgrg1 (adhesion G protein-coupled receptor G1): implicated via orthology, IEA based on ADGRG1 (Hsa)

Identifier: DOID:0080922
Synonyms: BFPP; bilateral frontoparietal polymicrogyria; CDCBM14A; cerebellar ataxia with neuronal migration defect; complex cortical dysplasia with other brain malformations 14A, (bilateral frontoparietal)
Parent terms: is a autosomal recessive disease; is a polymicrogyria; is a complex cortical dysplasia with other brain malformations
